Organism: Homo sapiens
Source: ChEA3 tissue library, urinary
Content: genes co-expressed with the factor in samples of this tissue

Co-expressed genes (300):
RING1, ZBTB22, OTUD5, USP20, ACTR1B, ZNF76, TMEM259, USF2, ZNF579, TMEM94, INPPL1, RUSF1, GGT7, TBKBP1, LDB1, BTBD2, PCED1A, PIP5K1C, SDR39U1, PHF1, ZNF865, FIZ1, RFNG, ZDHHC8, ZFAND3,
MAP2K7, FOXP4, RAB11B, PCIF1, ARAF, CLSTN1, ZER1, MLLT1, ZC3H7B, ERF, REXO1, LMF2, SDF4, SPSB3, XAB2, ZMIZ2, GDI1, GPR108, ZNF580, CLSTN3, TAF1C, CRTC1, YJU2B, RFX1, LEMD2,
MED25, ZNF358, MXD4, SPPL2B, BAG6, TAF6L, RARA, NPEPL1, KAT2A, SELENOO, CSNK1G2, DTX3, APBB3, NOXA1, PRKCSH, DXO, MBD6, FKBP8, GSK3A, GNL1, PIP4P1, TRIR, SYVN1, SNRNP70, ABHD17A,
ATN1, IRF2BP1, PTMS, STARD3, PCGF2, TRAPPC14, ULK1, ZFYVE27, UBXN6, ZNF787, BRPF3, CIC, LRCH4, WBP1, PLD3, U2AF2, TYK2, RNF31, ZNF784, ATP13A1, PTPN23, CLASRP, PRKACA, RHOT2, FBRSL1,
CRTC2, HDAC5, TAFAZZIN, FZR1, FLOT1, TCEA2, CTDSP1, SIN3B, ABTB1, CRELD1, LZTR1, CLPTM1, ABCA2, MED16, PPP1R12C, WDTC1, VARS2, CUEDC1, CCDC106, PCSK4, PER1, SUPT5H, ZNF467, INTS15, CDIPT,
SH2B1, KLHL22, CSNK1D, FHIP1B, OBSL1, NLGN2, CCHCR1, EBF4, HDAC10, TESK1, CLCN7, SOX12, TBC1D9B, AP2A2, SLC2A4RG, GTPBP6, PLA2G6, POLRMT, PRKRIP1, INO80E, AGPAT1, GIGYF1, SLC25A23, IGSF8, MEGF8,
CASKIN2, KAT5, REPIN1, MTCH1, RNF208, ATG2A, CHKB, ATG4B, SREBF2, HMG20B, YIPF3, LZTS2, EVI5L, LSM14B, FBRS, SSBP4, RP5-1187M17.10, DCAF15, DVL3, LTBP3, ZNF775, MIGA2, SF1, ZNF384, MTSS2,
GPR137, PIK3R2, MAPK8IP3, FOXO4, TP53I13, NAXD, LENG8, TFE3, NFE2L1, DVL1, TUBG2, LTBP4, INAFM1, AKAP17A, PIGQ, MOGS, FAM193B, MOSPD3, RELA, ADAMTS13, RNF44, MTA1, ZNF513, RAB40C, UNK,
BICRA, PEX6, CNPY3, MEPCE, WASH7P, PTDSS2, TBC1D25, SIRT6, CBX8, SP2, RGL2, ABCD1, MLF2, WBP2, PTOV1, SYMPK, UCKL1, STRN4, WDR6, AIP, SLC22A17, SLC25A6, ARHGAP4, C6orf136, SMARCD3,
SLC39A13, ATG4D, VEGFB, GRIK5, ARFGAP1, TAB1, FAM234A, CTSF, CAMSAP3, EML3, DNAL4, NAB2, WIZ, MPND, DHPS, ENKD1, NCKAP5L, LRRC4B, LRRC75B, NAPA, RTL8C, GRINA, PRX, CUL7, NR2F6,
GTF2H4, GLI4, PIAS4, PPIL2, SIRT3, PPP6R2, PEX5, HDAC6, SEMA3B, KIAA2013, DENND4B, ANKRD24, MOB2, ARL8A, STX5, NISCH, ATXN7L3, CTBP1, GNA11, PACS2, NFKBIL1, BSG, NPDC1, MIDN, MAPK7,
PBXIP1, ZBTB17, UBALD1, PBX2, CCDC61, WASH2P, CDK9, PEX14, SART1, MYPOP, CLDN15, SIX5, HIP1R, MAN2C1, PICK1, EEFSEC, ROGDI, TSC22D4, KLC4, MEN1, SYNGR1, SEMA6C, PALM, UPF1, ARHGAP39

Transcription factor: RXRB (retinoid X receptor beta)
